ABarapapaap
Caenorhabditis elegans, WormBase anatomy annotations

embryonic cell

Identifier: WBbt:0006402
Parent terms: is a embryonic cell

Genes expressed here (3):
- egl-18 (Putative transcription factor egl-18): WBPaper00004833
- hcp-3 (Histone H3-like centromeric protein hcp-3): uncertain, WBPaper00005281
- elt-6 (Transcription factor elt-6): WBPaper00004833
